Organism: Homo sapiens
Source: ChEA3 tissue library, skin
Content: genes co-expressed with the factor in samples of this tissue

Co-expressed genes (300):
AGO3, ACOT11, TEX9, CCDC30, ZNF506, CTD-2554C21.2, CAPS, KCNB1, OLA1P3, NIBAN3, GALR1, MPV17L, MDM4, EFCAB12, PKD1L2, TOGARAM2, RPS6KA5, FAM227A, GOLGA2P5, SLC2A5, SLC14A2, ACSM2A, C4BPB, SPATA6L, C12orf76,
COL28A1, RP11-307A17.2, KIF6, AP4S1, MCF2L2, FAM47E, C2orf81, RP11-484L7.2, ZNF844, STK33, CNKSR3, SERPINA10, CCDC125, NAIP, HELB, LAIR1, ZNF891, GADL1, KLRD1, HCAR1, RNF125, C5AR2, ANKLE1, SSTR2, SLC60A2,
IYD, CTCFL, DMAC2L, ELMO1, MBD5, SCAND2P, RP11-455G16.1, ACSM2B, TCAF2, PCDHA4, EML6, ZNF442, ZNF8, SLC35E3, ZNF383, POLR1HASP, N4BP2L2, ZNF471, SMAD2, C12orf60, ZNF519, AL023806.1, CSPG4P12, ZNF670-ZNF695, CFLAR,
DNAH2, ATF7IP2, ENOSF1, KIAA2012, TMC2, OPRD1, RDH16, FCAR, CYB5R4, ZNF562, RP11-111M22.2, ZNF445, BMS1P1, RGPD5, ZNF621, KLHL6, LHFPL5, ZBTB8B, TPTE2P2, L2HGDH, ZNF713, CHST12, UNC80, GTF2IRD2, ZNF26,
KIR3DX1, PPP5D1P, CCDC66, OPHN1, RP11-169L17.3, POC1B, ANXA13, TMEM213, IGFL4, A1BG, LY9, SAG, FRRS1L, ERVW-1, PDE6A, FGF13, HYAL4, TIGD1, CATSPERG, CDKL5, MEFV, EFHC1, RP11-252A24.2, KIAA1328, TMEM192,
SREK1, EYS, USP8, EFCAB3, AC024560.3, REL, RP11-153M7.3, B4GALNT2, CA5A, DRC8, CEP126, MTRFR, SPATA17, AK9, CYP3A5, C8orf34, ZNF674, UBAP1L, ZNF382, PPIP5K2, KMT2C, ORC4, ZNF793, RPS6KL1, EPPIN,
ZNF470, EFCAB6, SCART1, LCN15, CCDC90B, RP11-1023L17.1, NOPCHAP1, ZNF587, HERC2P9, TRIM52, KLB, ZNF675, ZBTB37, FAM228B, ABCA9, ACBD7, SLC1A6, ZNF430, BCAS3, ALPK1, HLA-L, TRIM73, STAG3L5P, STARD9, WTIP,
SLC60A1, ZNF431, IL12RB1, POU5F2, AMN1, NPFFR1, SLC11A1, NKTR, BMS1P2, ZFP14, HLA-DQA1, NPIPB4, ZC3H8, ZBTB25, ABCC9, F2RL3, TSLIG3C, VPS13B, ZNF280D, BBIP1, CACNB4, PATE4, ATP10B, CEP43, AC008072.1,
INO80C, ESR2, SMG1, NRDE2, YAF2, AKAP5, KYNU, SCIMP, CFAP92, ALG11, CPN2, AKR1B15, SLC27A5, SPIB, MYCBPAP, PARP15, ASPA, ZNF283, APOL4, CARD14, ZC3H6, RP11-583F2.1, PGM5P2, MEGF11, TTC7B,
IRAK1BP1, MORN3, NPAP1, ZNF814, ST8SIA5, SANBR, SPN, CLN5, LRRC74B, FAM241A, INPP5B, LRP2BP, RP11-124L9.2, HERC2P8, NWD1, RPAP2, RPAIN, CHRNA7, TTC16, HERC2P5, ZNF154, MGAT4C, TMEM266, FTO, BAZ2B,
RP5-1000K24.2, ZNF774, ATXN3, RP11-453N18.1, CACNG8, ADGRD2, TCTN1, PEX26, LRCH3, CTD-2311M21.2, TMEM116, LINC02898, NOX5, GVQW1, FAM221A, GCSAML, C2orf92, AP3B2, MYORG, GPR82, RP11-52B19.10, AGBL4, RP11-9J18.1, ZC3H12D, ZNF37BP,
SLC19A3, DDHD1, HNRNPA1P54, MAPKAPK5, OR51E2, PLPP2, CPAMD8, ZNF789, RP11-646I6.3, ZNF556, CASP8, ABCC6, SCN3B, SLC25A16, NUGGC, MTO1, ADAMTSL3, DNAL1, ASB3, LAT2, AC156455.2, SFT2D2, TPH2, PTCHD1, AP000347.2

Transcription factor: ZNF440 (zinc finger protein 440)
